# MGE_245, allen brain

Organism: Homo sapiens
Source: Human Reference Atlas ASCT+B tables
Organ: allen brain
References: Siletti, Kimberly et al. 2022. "Transcriptomic diversity of cell types across the adult human brain." bioRxiv. https://doi.org/10.1101/2022.10.12.511898; https://doi.org/10.1101/2022.10.12.511898

Gene markers (3):
- FBN2 (fibrillin 2)
- NPY (neuropeptide Y)
- RP11-656G20.1

Located in: gray matter of forebrain
